# CD4 T cell, Endometrium

Organism: Homo sapiens
Source: CellMarker 2.0
Tissue: Endometrium
Condition: normal

Marker genes (3):
- CD3: experiment (PMID 34552206)
- CD4 (CD4 molecule): experiment (PMID 34552206)
- PTPRC (protein tyrosine phosphatase receptor type C): reported as CD45; experiment (PMID 34552206)

Papers: Characterisation of peri-implantation endometrial Treg and identification of an altered phenotype in recurrent pregnancy loss. Mucosal immunology 2021 (PMID 34552206)
